# nervous system development

Organism: Homo sapiens
Source: Gene Ontology annotations
Aspect: biological process
Further genes annotated only to more specific terms: 1384
Evidence codes: IBA biological aspect of ancestor; IDA direct assay; IEA electronic annotation; IMP mutant phenotype; ISS sequence or structural similarity; NAS non-traceable author statement; TAS traceable author statement

The process whose specific outcome is the progression of nervous tissue over time, from its formation to its mature state.

Genes annotated directly (198):
- MDK: involved in, NAS PMID:9384573
- NR2C2: involved in, TAS PMID:9006963
- MAP1S: involved in, IEA; ISS PMID:16297881
- GMFB (glia maturation factor beta): involved in, TAS PMID:1712830
- NAIP: involved in, TAS PMID:7813013
- PAFAH1B3: involved in, TAS PMID:7669037
- RAPGEF5: involved in, NAS PMID:10486569
- EP400: involved in, IMP PMID:39708813
- FEZ2 (fasciculation and elongation protein zeta 2): involved in, TAS PMID:9096408
- ST8SIA2: involved in, TAS PMID:9054414
- FGF5: involved in, TAS PMID:9786939
- APAF1: involved in, TAS PMID:9753320
- NRG1: involved in, TAS PMID:17432114; IEA
- NDP: involved in, TAS PMID:8252044; IEA
- KCNQ2: involved in, TAS PMID:9425895
- PCDH1: involved in, TAS PMID:8508762
- ZC4H2: involved in, IDA PMID:23623388; IBA
- LY6H: involved in, TAS PMID:9799603
- ROBO1: involved in, TAS PMID:9608531
- LIMK1 (LIM domain kinase 1): involved in, TAS PMID:8689688
- NAGLU: involved in, TAS PMID:8650226
- GUSBP1: involved in, TAS PMID:7977382
- NTF3: involved in, TAS PMID:1542658
- BDNF: involved in, TAS PMID:2236018
- NRSN1: involved in, ISS; IBA; IEA
- DOC2A: involved in, TAS PMID:7826360
- NOG (noggin): involved in, TAS PMID:7666191
- SPOCK1: involved in, NAS PMID:9181134
- P2RX5: involved in, TAS PMID:9414125
- SDHA: involved in, IMP PMID:16361598
- DPYSL2: involved in, TAS PMID:8973361
- MTR: involved in, TAS PMID:8968737
- FGF2: involved in, TAS PMID:9576942
- TRPC5: involved in, TAS PMID:10493832
- JAG1 (jagged canonical Notch ligand 1): involved in, NAS PMID:8923452
- L1CAM: involved in, TAS PMID:1769655
- SCRG1: involved in, TAS PMID:9660755
- C3orf70: involved in, ISS; IBA
- PCDHA11: involved in, TAS PMID:10380929; IEA
- NINJ1: involved in, TAS PMID:9261151
- SHOX2: involved in, TAS PMID:9482898
- CHRNA3: involved in, IMP PMID:11450844
- FEZ1: involved in, TAS PMID:9096408
- VPS13B: involved in, IMP PMID:32560273
- LRCH4: involved in, TAS PMID:9799793
- LGI1: involved in, TAS PMID:9879993
- CHRM2: involved in, TAS PMID:2739737
- RBFOX1: involved in, IEA; IBA
- GRIK1: involved in, TAS PMID:8260617
- MAB21L2 (mab-21 like 2): involved in, TAS PMID:10556287
- CBLN1: involved in, TAS PMID:1704129
- NUMBL: involved in, TAS PMID:9303539
- GBX2: involved in, TAS PMID:8838315
- GDA: involved in, TAS PMID:10542258
- CLN8 (CLN8 transmembrane ER and ERGIC protein): involved in, IMP PMID:10508524; IBA
- DCTN1: involved in, NAS PMID:17360970
- DPYSL5: involved in, TAS PMID:10851247
- PCDHB2: involved in, TAS PMID:10380929; IEA
- SEMA4F: involved in, TAS PMID:10051670
- NLGN1: involved in, IMP PMID:28841651; ISS
- MARK4: involved in, IDA PMID:14594945
- STMN3: involved in, TAS PMID:9603203
- IRF2BPL: involved in, IMP PMID:30057031
- DCX (doublecortin): involved in, TAS PMID:9489699
- EVL: involved in, NAS PMID:10993894
- PCDHA5: involved in, TAS PMID:10380929; IEA
- NDUFV2: involved in, IMP PMID:9570948
- OLFM1: involved in, TAS PMID:9039501
- EP300: involved in, TAS PMID:10205054; TAS PMID:27256286
- APLP1: involved in, TAS PMID:9521588; IEA
- HOXB2 (homeobox B2): involved in, NAS PMID:10595394
- PCDHB15: involved in, TAS PMID:10380929; IEA
- SDCBP2: involved in, NAS PMID:11152476
- MBD5: involved in, IMP PMID:23587880
- PCDHA2: involved in, TAS PMID:10380929; IEA
- AVIL: involved in, TAS PMID:9664034; IEA
- TENM1: involved in, TAS PMID:10341219
- GFRA3: involved in, TAS PMID:9490034; IBA; IEA
- GLRB: involved in, IMP PMID:11929858
- PCDHB3: involved in, TAS PMID:10380929; IEA
- LSAMP: involved in, TAS PMID:8666243
- APBA2: involved in, TAS PMID:9890987
- ADGRG6: involved in, TAS
- PCDHB12: involved in, TAS PMID:10380929; IEA
- PCDHA8: involved in, TAS PMID:10380929; IEA
- DLX6: involved in, TAS PMID:7907794
- LINC01587: involved in, TAS PMID:9016955
- PPP2R5D: involved in, TAS PMID:8703017
- CER1 (cerberus 1, DAN family BMP antagonist): involved in, IMP PMID:9660951
- GDF11 (growth differentiation factor 11): involved in, TAS PMID:10075854
- NEURL1: involved in, TAS PMID:9519875
- GPM6B: involved in, NAS PMID:8661015
- ACHE: involved in, TAS PMID:11283752
- RBFOX3: involved in, IEA; IBA
- NRTN: involved in, TAS PMID:9286710; IEA
- PCDHA6: involved in, TAS PMID:10380929; IEA
- VEGFA: involved in, TAS PMID:15351965
- ESS2: involved in, ISS PMID:8703114
- CYP46A1: involved in, TAS PMID:10377398
- SIM2: involved in, TAS PMID:9199934
- PTN: involved in, TAS PMID:2270483
- DCLK1: involved in, TAS PMID:10036192
- SPG7: involved in, TAS PMID:9635427
- WNT8B: involved in, TAS PMID:9536085
- SIM1: involved in, TAS PMID:9199934
- PCDHB6: involved in, TAS PMID:10380929; IEA
- FKTN: involved in, TAS PMID:9690476
- CNTN4: involved in, IMP PMID:15106122
- GSS: involved in, TAS PMID:8896573
- DPYSL4: involved in, TAS PMID:9652388
- DLG4: involved in, TAS PMID:9286702; IBA
- CRIM1: involved in, TAS PMID:10642437
- PCDHB11: involved in, TAS PMID:10380929; IEA
- DSCAM: involved in, TAS PMID:9426258
- CRMP1 (collapsin response mediator protein 1): involved in, TAS PMID:8973361
- BPNT1: involved in, TAS PMID:10224133
- PCDHA3: involved in, TAS PMID:10380929; IEA
- HES1: involved in, TAS PMID:8020957
- FGF13: involved in, TAS PMID:8790420; IEA
- FGF14: involved in, TAS PMID:8790420; IEA
- EFNB3 (ephrin B3): involved in, TAS PMID:9126477; IEA
- ADORA1: involved in, TAS PMID:8450977
- PCDHAC1: involved in, TAS PMID:10380929; IEA
- ITM2B: involved in, TAS PMID:10391242
- ZMYND8: involved in, IMP PMID:35916866
- IGSF8: involved in, NAS PMID:11504738
- DYRK1A: involved in, TAS PMID:8769099
- NEUROD2: involved in, TAS PMID:8816493; IEA
- NR2E1 (nuclear receptor subfamily 2 group E member 1): involved in, TAS PMID:9628820; IEA
- TIMM8A: involved in, TAS PMID:8841189
- ENC1: involved in, TAS PMID:9566959
- MEF2C: involved in, TAS PMID:8455629
- FGF19: involved in, TAS PMID:9931477
- PCDHA4: involved in, TAS PMID:10380929; IEA
- IL3: involved in, TAS PMID:9736740
- PCDHA10: involved in, TAS PMID:10380929; IEA
- CSPG5: involved in, TAS PMID:12885772
- NOTCH2: involved in, NAS PMID:12760378
- TMOD2: involved in, TAS PMID:10662549
- HDAC4: involved in, TAS PMID:12711221
- FZD9 (frizzled class receptor 9): involved in, TAS PMID:9147651
- MIR135B: involved in, IMP (occurs in embryonic stem cell) PMID:24802670
- ATXN3: involved in, TAS PMID:9124802
- VLDLR: involved in, TAS PMID:10380922; IEA
- INHBA: involved in, NAS PMID:10320815
- SEMA5A: involved in, TAS PMID:9464278; IEA
- SERF1A: involved in, TAS PMID:9731538
- ATXN10: involved in, IMP PMID:16385455
- CHERP: involved in, TAS PMID:8896557
- OPHN1: involved in, TAS PMID:9582072
- TPP1: involved in, IMP PMID:9295267
- CNTFR: involved in, TAS PMID:7585948
- NEUROG1: involved in, TAS PMID:8816493
- NELL1: involved in, TAS PMID:8975702
- FABP7: involved in, TAS PMID:9375786
- PCDHB4: involved in, TAS PMID:10380929; IEA
- FGF11: involved in, TAS PMID:8790420; IEA
- MYLIP (myosin regulatory light chain interacting protein): involved in, IMP PMID:10593918
- PAX6: involved in, IMP (occurs in embryonic stem cell) PMID:24802670; IEA
- POFUT3: involved in, NAS PMID:11698403
- CHRM1: involved in, TAS PMID:2739737
- SIAH1: involved in, TAS PMID:9334332
- PCDHAC2: involved in, TAS PMID:10380929; IEA
- EDNRB: involved in, TAS PMID:8001158
- GDNF: involved in, TAS PMID:22998873; TAS PMID:8637574; IEA
- ADGRV1: involved in, NAS PMID:11606593
- SCN2A: acts upstream of or within, ISS
- NEUROG3: involved in, TAS PMID:9000438
- PRPS1: involved in, IMP PMID:17701900; IMP PMID:8253776
- APBA1: involved in, TAS PMID:9753324
- RBFOX2: involved in, IEA; IBA
- NRGN: involved in, TAS PMID:10075657
- DPF1: involved in, ISS; IBA
- UTP11: involved in, IMP PMID:12559088
- FGF12: involved in, TAS PMID:8790420; IEA
- PCDHA7: involved in, TAS PMID:10380929; IEA
- INTU: involved in, ISS; IBA; IEA
- CHRM3 (cholinergic receptor muscarinic 3): involved in, TAS PMID:2739737
- ST8SIA4: involved in, TAS PMID:9054414
- TRIM3: involved in, TAS PMID:10391919
- PPT1: involved in, IMP PMID:7637805; IBA
- PSPN: involved in, TAS PMID:9491986
- GJB1: involved in, TAS PMID:8266101
- EPHB2: involved in, TAS PMID:8589679; IEA
- NINJ2: involved in, TAS PMID:10627596
- ZEB2: involved in, NAS PMID:11279515
- SMPD1: involved in, TAS PMID:7670466
- FGF17: involved in, TAS PMID:9514906
- STAT3: involved in, TAS PMID:10205054
- DLX5: involved in, TAS PMID:7907794
- RAPGEFL1: involved in, TAS PMID:9789079
- LHX1: involved in, TAS PMID:9212161
- PCDHA1: involved in, TAS PMID:10380929; IEA
- CXCL1: involved in, TAS PMID:9058825
- MOBP: involved in, TAS PMID:7989345
- MSI1: involved in, TAS PMID:9790759
- SOX14: involved in, TAS PMID:9925951
- SEMA6A: involved in, NAS PMID:10993894

Genes annotated directly: involved in, ISS; IEA (7):
- SOX4 (SRY-box transcription factor 4)
- NBL1 (NBL1, DAN family BMP antagonist)
- MYT1L (myelin transcription factor 1 like)
- ADNP2 (ADNP homeobox 2)
- POU3F2 (POU class 3 homeobox 2)
- SRRM4 (serine/arginine repetitive matrix 4)
- SOX11 (SRY-box transcription factor 11)

Genes annotated directly: involved in, IBA (75):
- SRGAP2 (SLIT-ROBO Rho GTPase activating protein 2)
- NAV3 (neuron navigator 3)
- APC2 (APC regulator of Wnt signaling pathway 2)
- MERTK (MER proto-oncogene, tyrosine kinase)
- GFRA1 (GDNF family receptor alpha 1)
- NR2F6 (nuclear receptor subfamily 2 group F member 6)
- RXRB (retinoid X receptor beta)
- NRXN1 (neurexin 1)
- RXRA (retinoid X receptor alpha)
- GFRA4 (GDNF family receptor alpha 4)
- NR2F2 (nuclear receptor subfamily 2 group F member 2)
- PAX2 (paired box 2)
- LDB2 (LIM domain binding 2)
- GFRAL (GDNF family receptor alpha like)
- WDPCP (WD repeat containing planar cell polarity effector)
- ACVR1B (activin A receptor type 1B)
- PAX7 (paired box 7)
- GFRA2 (GDNF family receptor alpha 2)
- TFAP2A (transcription factor AP-2 alpha)
- CNTNAP5 (contactin associated protein family member 5)
- PAX3 (paired box 3)
- CNTNAP1 (contactin associated protein 1)
- AXL (AXL receptor tyrosine kinase)
- IGF2BP1 (insulin like growth factor 2 mRNA binding protein 1)
- TGFBR1 (transforming growth factor beta receptor 1)
- SRGAP3 (SLIT-ROBO Rho GTPase activating protein 3)
- BOC (BOC cell adhesion associated, oncogene regulated)
- LAMA1 (laminin subunit alpha 1)
- LDB1 (LIM domain binding 1)
- KCTD12 (potassium channel tetramerization domain containing 12)
- CDON (cell adhesion associated, oncogene regulated)
- MDGA2 (MAM domain containing glycosylphosphatidylinositol anchor 2)
- USP20 (ubiquitin specific peptidase 20)
- MDGA1 (MAM domain containing glycosylphosphatidylinositol anchor 1)
- NAV2 (neuron navigator 2)
- USP33 (ubiquitin specific peptidase 33)
- MST1R (macrophage stimulating 1 receptor)
- PAX5 (paired box 5)
- NAV1 (neuron navigator 1)
- PTPRF (protein tyrosine phosphatase receptor type F)
- DLG3 (discs large MAGUK scaffold protein 3)
- CNTNAP3B (contactin associated protein family member 3B)
- RXRG (retinoid X receptor gamma)
- NRXN2 (neurexin 2)
- SRGAP2B (SLIT-ROBO Rho GTPase activating protein 2B)
- CSPG4 (chondroitin sulfate proteoglycan 4)
- SRGAP2C (SLIT-ROBO Rho GTPase activating protein 2C)
- TFAP2B (transcription factor AP-2 beta)
- KCTD8 (potassium channel tetramerization domain containing 8)
- SRGAP1 (SLIT-ROBO Rho GTPase activating protein 1)
- FN1 (fibronectin 1)
- DLG1 (discs large MAGUK scaffold protein 1)
- LRP6 (LDL receptor related protein 6)
- CNTNAP2 (contactin associated protein 2)
- PAX8 (paired box 8)
- APC (APC regulator of Wnt signaling pathway)
- KCTD16 (potassium channel tetramerization domain containing 16)
- CNTNAP3 (contactin associated protein family member 3)
- IGF2BP3 (insulin like growth factor 2 mRNA binding protein 3)
- CABLES1 (Cdk5 and Abl enzyme substrate 1)
- TNR (tenascin R)
- LAMA3 (laminin subunit alpha 3)
- NOVA1 (NOVA alternative splicing regulator 1)
- LRP5 (LDL receptor related protein 5)
- EGFLAM (EGF like, fibronectin type III and laminin G domains)
- PTPRD (protein tyrosine phosphatase receptor type D)
- IGF2BP2 (insulin like growth factor 2 mRNA binding protein 2)
- DLG2 (discs large MAGUK scaffold protein 2)
- ACVR1C (activin A receptor type 1C)
- TGFBR2 (transforming growth factor beta receptor 2)
- MAMDC4 (MAM domain containing 4)
- NRSN2 (neurensin 2)
- LAMA2 (laminin subunit alpha 2)
- LAMA4 (laminin subunit alpha 4)
- TYRO3 (TYRO3 protein tyrosine kinase)

Genes annotated directly: involved in, IBA; IEA (8):
ACTL6A ACTL6B AGRN ARHGAP4 CNTNAP4 CTF1 NR2F1 NRXN3

Genes annotated directly: involved in, IEA (56):
ALK, AMIGO3, ANK2, ANKLE2, ARTN, ASCL1, BARHL2, BRINP2, BRINP3, CD9, CELSR1, CELSR2, DISC1, DNER, DPF3, DSCAML1, GAP43, GNG8, IL1RAPL2, MAG, MAP1B, NEUROD1, NEUROD4, NEUROD6, NRG2,
NRG3, NRN1, NRN1L, OTOG, PAFAH1B1, PCDHA12, PCDHA13, PCDHA9, PCDHB10, PCDHB13, PCDHB14, PCDHB16, PCDHB18P, PCDHB5, PCDHB7, PCDHB8, PCDHB9, PCDHGC4, PCSK2, PLXNA2, PMP22, PROP1, RET, RGS9, SCN2B,
SCN3B, SIGMAR1, SMARCA4, TBC1D23, TEAD2, UGT8

Genes annotated directly: involved in, ISS (7):
ERBB4, FBXL17, KALRN, MBNL1, PLPPR1, RBM45, TCF12

Identifier: GO:0007399
Parent terms: is a system development; is a animal gross anatomical part developmental process
Child terms with annotated genes: ensheathment of neurons (90); synapse assembly (121); central nervous system development (726); peripheral nervous system development (55); notochord formation (1); prechordal plate formation (1); nerve development (59); neural tube development (60); neurogenesis (1067); determination of left/right asymmetry in nervous system (1); autonomic nervous system development (33); branching morphogenesis of a nerve (3); synapse maturation (13); ganglion development (15)
